Organism: Mus musculus (genes given as human orthologs)
Source: Harmonizome dataset MPO Gene-Phenotype Associations
Set type: phenotype
Association: gene-phenotype associations from phenotyping studies of knockout mice
Measurement: association by various assays depending on phenotype

Genes (9):
TYK2 STAT1 PRKCE CCR1 ARG1 HLA-G CCR6 TICAM1 TLR2

Set: abnormal macrophage nitric oxide production
any anomaly in the appearance of macrophage-derived nitric oxide due to biosynthesis or secretion following a cellular stimulus, resulting in an increase in its intracellular or extracellular levels (Mammalian Phenotype Ontology, MP_0011074)
Link: http://www.informatics.jax.org/searches/Phat.cgi?id=MP:0011074
